Gene set: H4 CENTRAL NERVOUS SYSTEM
Species: Homo sapiens
Database: Enrichr library Cancer Cell Line Encyclopedia
Set type: genes highly expressed in a cancer cell line relative to other lines
Resource: https://portals.broadinstitute.org/ccle/home

Genes (69):
- CDH12 (cadherin 12)
- FLRT1 (fibronectin leucine rich transmembrane protein 1)
- SHOC1 (shortage in chiasmata 1)
- LOC90499
- CACNA2D1 (calcium voltage-gated channel auxiliary subunit alpha2delta 1)
- SNAI1 (snail family transcriptional repressor 1)
- EPHA5 (EPH receptor A5)
- RGS18 (regulator of G protein signaling 18)
- PKD1L1-AS1 (PKD1L1 antisense RNA 1)
- ADAMTS19 (ADAM metallopeptidase with thrombospondin type 1 motif 19)
- TAC1 (tachykinin precursor 1)
- IL20RB (interleukin 20 receptor subunit beta)
- IRX1 (iroquois homeobox 1)
- MAB21L2 (mab-21 like 2)
- EZHIP (EZH inhibitory protein)
- CCL26 (C-C motif chemokine ligand 26)
- SOST (sclerostin)
- CYTL1 (cytokine like 1)
- PDE5A (phosphodiesterase 5A)
- SSR4P1 (signal sequence receptor subunit 4 pseudogene 1)
- LRRC4B (leucine rich repeat containing 4B)
- CACNG8 (calcium voltage-gated channel auxiliary subunit gamma 8)
- GLDN (gliomedin)
- OR51B4 (olfactory receptor family 51 subfamily B member 4)
- HBE1 (hemoglobin subunit epsilon 1)
- MTHFD2L (methylenetetrahydrofolate dehydrogenase (NADP+ dependent) 2 like)
- RUNX2 (RUNX family transcription factor 2)
- HSPB3 (heat shock protein family B (small) member 3)
- DNAH11 (dynein axonemal heavy chain 11)
- NUDT10 (nudix hydrolase 10)
- TMEM132B (transmembrane protein 132B)
- CALN1 (calneuron 1)
- ECM2 (extracellular matrix protein 2)
- EPYC (epiphycan)
- PCDHB12 (protocadherin beta 12)
- LOC400550
- SLC14A1 (solute carrier family 14 member 1 (Kidd blood group))
- PODNL1 (podocan like 1)
- MSC (musculin)
- IDO1 (indoleamine 2,3-dioxygenase 1)
- GALP (galanin like peptide)
- LOC100292680
- BDNF-AS (BDNF antisense RNA)
- LRRC4C (leucine rich repeat containing 4C)
- LOC100505664
- RIT2 (Ras like without CAAX 2)
- DGKD (diacylglycerol kinase delta)
- MMP3 (matrix metallopeptidase 3)
- AJAP1 (adherens junctions associated protein 1)
- PCDHB17P (protocadherin beta 17 pseudogene)
- MAGEC1 (MAGE family member C1)
- CLDND2 (claudin domain containing 2)
- ETV2 (ETS variant transcription factor 2)
- PAPPA2 (pappalysin 2)
- MASP1 (MBL associated serine protease 1)
- HHIPL2 (HHIP like 2)
- LOC100505668
- MYOCD (myocardin)
- HTR7 (5-hydroxytryptamine receptor 7)
- FOXR2 (forkhead box R2)
- LINC01551 (long independently transcribed non-coding RNA 1551)
- DIO2 (iodothyronine deiodinase 2)
- F2RL2 (coagulation factor II thrombin receptor like 2)
- SLC6A9 (solute carrier family 6 member 9)
- COLEC12 (collectin subfamily member 12)
- ARHGAP28 (Rho GTPase activating protein 28)
- TEX36 (testis expressed 36)
- FOXF1 (forkhead box F1)
- OR51B2 (olfactory receptor family 51 subfamily B member 2)
